CEP152
Homo sapiens, Harmonizome dataset Pathway Commons Protein-Protein Interactions

centrosomal protein 152kDa. This gene encodes a protein that is thought to be involved with centrosome function. Mutations in this gene have been associated with primary microcephaly (MCPH4). Alternative splicing results in multiple transcript variants. [provided by RefSeq, Aug 2010] (NCBI Entrez Gene Database, 22995)

Link: http://www.ncbi.nlm.nih.gov/gene/22995
Set type: interacting protein
Association: protein-protein associations from low-throughput or high-throughput protein-protein interaction data
Measurement: association by data aggregation

Genes (52):
- ENTR1 (endosome associated trafficking regulator 1)
- CGN (cingulin)
- KNSTRN (kinetochore localized astrin (SPAG5) binding protein)
- KIAA1549 (KIAA1549)
- GPS1 (G protein pathway suppressor 1)
- AJUBA (ajuba LIM protein)
- PPM1G (protein phosphatase, Mg2+/Mn2+ dependent 1G)
- EPB41L3 (erythrocyte membrane protein band 4.1 like 3)
- ECPAS (Ecm29 proteasome adaptor and scaffold)
- MAGI1 (membrane associated guanylate kinase, WW and PDZ domain containing 1)
- CEP63 (centrosomal protein 63)
- IRF5 (interferon regulatory factor 5)
- UBC (ubiquitin C)
- GTPBP2 (GTP binding protein 2)
- SPAG5 (sperm associated antigen 5)
- PALS1 (protein associated with LIN7 1, MAGUK p55 family member)
- CCP110 (centriolar coiled-coil protein 110)
- SIPA1L2 (signal induced proliferation associated 1 like 2)
- CDK11B (cyclin dependent kinase 11B)
- KIRREL1 (kirre like nephrin family adhesion molecule 1)
- RGS3 (regulator of G protein signaling 3)
- MAVS (mitochondrial antiviral signaling protein)
- CUL2 (cullin 2)
- PATJ (PATJ crumbs cell polarity complex component)
- CPAP (centrosome assembly and centriole elongation protein)
- CNTROB (centrobin, centriole duplication and spindle assembly protein)
- OFD1 (OFD1 centriole and centriolar satellite protein)
- TJP2 (tight junction protein 2)
- AMOTL1 (angiomotin like 1)
- SERBP1 (SERPINE1 mRNA binding protein 1)
- GTPBP1 (GTP binding protein 1)
- LATS1 (large tumor suppressor kinase 1)
- GRB2 (growth factor receptor bound protein 2)
- PTPN14 (protein tyrosine phosphatase non-receptor type 14)
- SEC16A (SEC16 homolog A, endoplasmic reticulum export factor)
- LATS2 (large tumor suppressor kinase 2)
- CENPF (centromere protein F)
- AMOT (angiomotin)
- HNRNPD (heterogeneous nuclear ribonucleoprotein D)
- AURKA (aurora kinase A)
- DYNLL1 (dynein light chain LC8-type 1)
- PLK4 (polo like kinase 4)
- CDK11A (cyclin dependent kinase 11A)
- DYNLL2 (dynein light chain LC8-type 2)
- CEP192 (centrosomal protein 192)
- LZTS2 (leucine zipper tumor suppressor 2)
- PKP4 (plakophilin 4)
- NPM1 (nucleophosmin 1)
- PTPN13 (protein tyrosine phosphatase non-receptor type 13)
- PARD3 (par-3 family cell polarity regulator)
- LIMD1 (LIM domain containing 1)
- HIVEP1 (HIVEP zinc finger 1)
